Organism: Homo sapiens
Source: Enrichr library Jensen COMPARTMENTS
Set type: proteins located in a subcellular compartment
Resource: http://compartments.jensenlab.org/

Genes (65):
- 18S
- AACS (acetoacetyl-CoA synthetase)
- ADI1 (acireductone dioxygenase 1)
- AK1 (adenylate kinase 1)
- AK4 (adenylate kinase 4)
- AK8 (adenylate kinase 8)
- ARTN (artemin)
- ATP5MF (ATP synthase membrane subunit f)
- CPN1 (carboxypeptidase N subunit 1)
- DECR1 (2,4-dienoyl-CoA reductase 1)
- DNAJC19 (DnaJ heat shock protein family (Hsp40) member C19)
- FANCC (FA complementation group C)
- FCF1 (FCF1 rRNA-processing protein)
- FDFT1 (farnesyl-diphosphate farnesyltransferase 1)
- FDPS (farnesyl diphosphate synthase)
- FDX1 (ferredoxin 1)
- FECH (ferrochelatase)
- FES (FES proto-oncogene, tyrosine kinase)
- FH (fumarate hydratase)
- FXN (frataxin)
- HSPA4 (heat shock protein family A (Hsp70) member 4)
- HSPD1 (heat shock protein family D (Hsp60) member 1)
- HSPE1 (heat shock protein family E (Hsp10) member 1)
- IMMT (inner membrane mitochondrial protein)
- ISCU (iron-sulfur cluster assembly enzyme)
- KIFBP (kinesin family binding protein)
- LDHA (lactate dehydrogenase A)
- LDHC (lactate dehydrogenase C)
- LYRM4 (LYR motif containing 4)
- MAEA (macrophage erythroblast attacher, E3 ubiquitin ligase)
- MDH1 (malate dehydrogenase 1)
- ME1 (malic enzyme 1)
- ME2 (malic enzyme 2)
- ME3 (malic enzyme 3)
- MPV17 (mitochondrial inner membrane protein MPV17)
- MRO (maestro)
- MYBPH (myosin binding protein H)
- NDUFA1 (NADH:ubiquinone oxidoreductase subunit A1)
- NNT (nicotinamide nucleotide transhydrogenase)
- OCA2 (OCA2 melanosomal transmembrane protein)
- ODC1 (ornithine decarboxylase 1)
- OPRK1 (opioid receptor kappa 1)
- PAM16 (presequence translocase associated motor 16)
- PAOX (polyamine oxidase)
- PFKL (phosphofructokinase, liver type)
- PFKM (phosphofructokinase, muscle)
- PFKP (phosphofructokinase, platelet)
- PMPCA (peptidase, mitochondrial processing subunit alpha)
- PMPCB (peptidase, mitochondrial processing subunit beta)
- POLR2A (RNA polymerase II subunit A)
- PPIA (peptidylprolyl isomerase A)
- PRDX5 (peroxiredoxin 5)
- SAT1 (spermidine/spermine N1-acetyltransferase 1)
- SDHAF3 (succinate dehydrogenase complex assembly factor 3)
- SHMT1 (serine hydroxymethyltransferase 1)
- SHMT2 (serine hydroxymethyltransferase 2)
- SLC5A5 (solute carrier family 5 member 5)
- SLIRP (SRA stem-loop interacting RNA binding protein)
- SNRPA (small nuclear ribonucleoprotein polypeptide A)
- SYMPK (symplekin scaffold protein)
- TFR2 (transferrin receptor 2)
- TIMM17A (translocase of inner mitochondrial membrane 17A)
- TOMM40 (translocase of outer mitochondrial membrane 40)
- UBR5 (ubiquitin protein ligase E3 component n-recognin 5)
- WDTC1 (WD and tetratricopeptide repeats 1)

Set: Hydrogenosome
